Organism: Homo sapiens
Source: miEAA, miRWalk GO mature

microRNAs (91):
- hsa-let-7b-5p
- hsa-let-7c-5p
- hsa-let-7e-5p
- hsa-miR-1-3p
- hsa-miR-100-5p
- hsa-miR-103a-3p
- hsa-miR-106b-5p
- hsa-miR-10a-5p
- hsa-miR-1229-3p
- hsa-miR-124-3p
- hsa-miR-125b-5p
- hsa-miR-126-3p
- hsa-miR-1260b
- hsa-miR-128-3p
- hsa-miR-1287-5p
- hsa-miR-130b-3p
- hsa-miR-148b-3p
- hsa-miR-148b-5p
- hsa-miR-155-5p
- hsa-miR-15b-5p
- hsa-miR-16-5p
- hsa-miR-17-5p
- hsa-miR-181b-5p
- hsa-miR-185-5p
- hsa-miR-186-5p
- hsa-miR-18a-3p
- hsa-miR-18a-5p
- hsa-miR-192-5p
- hsa-miR-193b-3p
- hsa-miR-196a-5p
- hsa-miR-19a-3p
- hsa-miR-19b-3p
- hsa-miR-20a-5p
- hsa-miR-21-5p
- hsa-miR-215-5p
- hsa-miR-218-5p
- hsa-miR-22-3p
- hsa-miR-221-3p
- hsa-miR-222-3p
- hsa-miR-23b-3p
- hsa-miR-24-3p
- hsa-miR-26a-5p
- hsa-miR-26b-5p
- hsa-miR-27a-3p
- hsa-miR-296-3p
- hsa-miR-296-5p
- hsa-miR-30a-5p
- hsa-miR-30b-5p
- hsa-miR-30c-2-3p
- hsa-miR-30c-5p
- hsa-miR-30d-5p
- hsa-miR-32-5p
- hsa-miR-320a-3p
- hsa-miR-320b
- hsa-miR-324-3p
- hsa-miR-324-5p
- hsa-miR-328-3p
- hsa-miR-331-3p
- hsa-miR-335-5p
- hsa-miR-339-5p
- hsa-miR-33a-5p
- hsa-miR-33b-5p
- hsa-miR-340-5p
- hsa-miR-34a-5p
- hsa-miR-375-3p
- hsa-miR-378a-3p
- hsa-miR-3928-3p
- hsa-miR-421
- hsa-miR-423-3p
- hsa-miR-423-5p
- hsa-miR-455-3p
- hsa-miR-484
- hsa-miR-500a-3p
- hsa-miR-505-5p
- hsa-miR-615-3p
- hsa-miR-652-3p
- hsa-miR-7-5p
- hsa-miR-744-5p
- hsa-miR-758-3p
- hsa-miR-760
- hsa-miR-769-3p
- hsa-miR-877-3p
- hsa-miR-877-5p
- hsa-miR-9-5p
- hsa-miR-92a-1-5p
- hsa-miR-92a-3p
- hsa-miR-93-3p
- hsa-miR-93-5p
- hsa-miR-940
- hsa-miR-98-5p
- hsa-miR-99a-5p

microRNA set: GO0016197 endosomal transport
